GO term: telencephalon regionalization
Species: Mus musculus
Database: Gene Ontology annotations
Description: The regionalization process that creates areas within the forebrain that will direct the behavior of cell migration in differentiation as the telencephalon develops.
Identifier: GO:0021978
Parent terms: is a regionalization; part of telencephalon development; part of forebrain regionalization
Child terms with annotated genes: cerebral cortex regionalization (9)
Aspect: biological process
Evidence codes: IDA direct assay; IEA electronic annotation; IGI genetic interaction; IMP mutant phenotype; ISO sequence orthology

Genes annotated directly (8):
- Bmp2 (bone morphogenetic protein 2): acts upstream of or within, IGI with Lhx2 PMID:11719201 | involved in, IEA
- Bmp4 (bone morphogenetic protein 4): acts upstream of or within, IGI with Lhx2 PMID:11719201; IDA PMID:16855091 | involved in, IEA
- Gsx2 (GS homeobox 2): acts upstream of or within, IMP PMID:18701439
- Lhx2 (LIM homeobox protein 2): acts upstream of or within, IGI with Bmp2 PMID:11719201; IGI with Bmp4 PMID:11719201; IMP PMID:11719201
- Otx2 (orthodenticle homeobox 2): acts upstream of or within, IMP PMID:26166575
- Pax6 (paired box 6): acts upstream of or within, IMP PMID:18701439
- Shh (sonic hedgehog signaling molecule): acts upstream of or within, IMP PMID:11060228 | involved in, ISO
- Six3 (sine oculis-related homeobox 3): involved in, IMP PMID:18694563

Further genes annotated to more specific terms (8):
- Adgrg1 (adhesion G protein-coupled receptor G1)
- Bhlhe22 (basic helix-loop-helix family, member e22)
- Dmrta2 (doublesex and mab-3 related transcription factor like family A2)
- Emx1 (empty spiracles homeobox 1)
- Emx2 (empty spiracles homeobox 2)
- Eomes (eomesodermin)
- Nr2f1 (nuclear receptor subfamily 2, group F, member 1)
- Tra2b (transformer 2 beta)
